glycoprotein catabolic process (GO:0006516)
Caenorhabditis elegans, WormEnrichr library GO Biological Process 2018

Set type: genes annotated to a Gene Ontology biological process

Genes (13):
C04E12.4 C04E12.5 C17B7.5 C17D12.3 C33G3.4 F35F10.1 otpl-2 png-1 txt-11 W04G5.4 W04G5.5 Y50D4B.4 ZK1053.7
